pH-gated calcium channel activity
Rattus norvegicus, Gene Ontology annotations

A gated channel activity that enables the transmembrane transfer of a calcium ion by a channel that opens in response to a change in pH.

Identifier: GO:0160126
Parent terms: is a ligand-gated calcium channel activity; is a pH-gated monoatomic ion channel activity
Aspect: molecular function
Evidence codes: IDA direct assay

Genes annotated directly (1):
- Asic3 (acid sensing ion channel subunit 3): enables, IDA PMID:11120882
